Organism: Homo sapiens
Source: Harmonizome dataset GeneRIF Biological Term Annotations
Set type: biological term
Association: gene-biological term associations from literature-supported statements describing functions of genes
Measurement: association by literature curation

Genes (82):
- ABCA1 (ATP binding cassette subfamily A member 1)
- ABCB1 (ATP binding cassette subfamily B member 1)
- ABCG1 (ATP binding cassette subfamily G member 1)
- ABCG2 (ATP binding cassette subfamily G member 2 (JR blood group))
- ACKR5 (atypical chemokine receptor 5)
- AGTR1 (angiotensin II receptor type 1)
- AIFM1 (apoptosis inducing factor mitochondria associated 1)
- BAD (BCL2 associated agonist of cell death)
- BAK1 (BCL2 antagonist/killer 1)
- BAX (BCL2 associated X, apoptosis regulator)
- BCL2 (BCL2 apoptosis regulator)
- BRAF (B-Raf proto-oncogene, serine/threonine kinase)
- BTC (betacellulin)
- CASP3 (caspase 3)
- CASP8 (caspase 8)
- CDH5 (cadherin 5)
- CGA (glycoprotein hormones, alpha polypeptide)
- CGB3 (chorionic gonadotropin subunit beta 3)
- CSPG4 (chondroitin sulfate proteoglycan 4)
- DLX3 (distal-less homeobox 3)
- EGF (epidermal growth factor)
- EGFR (epidermal growth factor receptor)
- ELF5 (E74 like ETS transcription factor 5)
- ENG (endoglin)
- ERBB4 (erb-b2 receptor tyrosine kinase 4)
- ERVFRD-1 (endogenous retrovirus group FRD member 1, envelope)
- ERVW-1 (endogenous retrovirus group W member 1, envelope)
- ERVW-2 (endogenous retrovirus group W member 2)
- FAS (Fas cell surface death receptor)
- FBLN5 (fibulin 5)
- FLOT1 (flotillin 1)
- FLOT2 (flotillin 2)
- FLT1 (fms related receptor tyrosine kinase 1)
- GCM1 (GCM transcription factor 1)
- GJA1 (gap junction protein alpha 1)
- GNAS (GNAS complex locus)
- GRN (granulin precursor)
- GZMB (granzyme B)
- HIF1A (hypoxia inducible factor 1 subunit alpha)
- HLA-DQB1 (major histocompatibility complex, class II, DQ beta 1)
- HLA-G (major histocompatibility complex, class I, G)
- ICAM1 (intercellular adhesion molecule 1)
- IFNG (interferon gamma)
- IGF1 (insulin like growth factor 1)
- INHA (inhibin subunit alpha)
- INSL4 (insulin like 4)
- KCNIP3 (potassium voltage-gated channel interacting protein 3)
- KDR (kinase insert domain receptor)
- KRAS (KRas proto-oncogene, GTPase)
- LGALS8 (galectin 8)
- MIR17 (microRNA 17)
- MIR19B1 (microRNA 19b-1)
- MKI67 (marker of proliferation Ki-67)
- NEAT1 (nuclear paraspeckle assembly transcript 1)
- NEO1 (neogenin 1)
- NFE2L2 (NFE2 like bZIP transcription factor 2)
- NOS3 (nitric oxide synthase 3)
- NR2F2 (nuclear receptor subfamily 2 group F member 2)
- NTN4 (netrin 4)
- PAPPA (pappalysin 1)
- PCNA (proliferating cell nuclear antigen)
- PPARG (peroxisome proliferator activated receptor gamma)
- S100B (S100 calcium binding protein B)
- SLC1A5 (solute carrier family 1 member 5)
- SLC52A1 (solute carrier family 52 member 1)
- TFAP2C (transcription factor AP-2 gamma)
- TFPI2 (tissue factor pathway inhibitor 2)
- TGFB1 (transforming growth factor beta 1)
- TGIF1 (TGFB induced factor homeobox 1)
- TGM2 (transglutaminase 2)
- THBD (thrombomodulin)
- THBS1 (thrombospondin 1)
- TIMP2 (TIMP metallopeptidase inhibitor 2)
- TLR2 (toll like receptor 2)
- TLR3 (toll like receptor 3)
- TLR4 (toll like receptor 4)
- TLR9 (toll like receptor 9)
- TNF (tumor necrosis factor)
- TP53 (tumor protein p53)
- TP63 (tumor protein p63)
- UNC5B (unc-5 netrin receptor B)
- VEGFA (vascular endothelial growth factor A)

Set: villous
